Organism: Mus musculus
Source: Gene Ontology annotations
Aspect: molecular function
Evidence codes: IEA electronic annotation; ISO sequence orthology; ISS sequence or structural similarity

Genes annotated directly (1):
- Slc9b2: enables, ISS; IEA; ISO

GO term: lithium:proton antiporter activity
Enables the transfer of a solute or solutes from one side of a membrane to the other according to the reaction: Li+(in) + H+(out) = Li+(out) + H+(in).
Identifier: GO:0010348
Synonyms: lithium:hydrogen antiporter activity
Parent terms: is a metal cation:proton antiporter activity
